peptidyl-serine dephosphorylation
Escherichia coli K-12, Gene Ontology annotations

The removal of phosphoric residues from peptidyl-O-phospho-L-serine to form peptidyl-serine.

Identifier: GO:0070262
Parent terms: is a protein dephosphorylation
Aspect: biological process
Evidence codes: IDA direct assay

Genes annotated directly (1):
- aceK (isocitrate dehydrogenase kinase/phosphatase): involved in, IDA PMID:6292732
